# palatine bone horizontal plate hypoplasia

Organism: Mus musculus
Source: Mouse Genome Informatics, Mammalian Phenotype annotations of single-gene genotypes

decrease in the number of normal cells in normal arrangement in the palatine bone horizontal plate, typically resulting in decreased size

Genes whose perturbation gives this phenotype (1):
- Mn1 (Mn1 proto-oncogene, transcriptional regulator): Mn1<tm1Ecz>/Mn1<tm1Ecz> PMID:15870292

Identifier: MP:0009896
Synonyms: horizontal plate hypoplasia; hypoplastic horizontal plate; hypoplastic palatal process of palatine bone; hypoplastic palatine palatal process; palatal process of palatine bone hypoplasia; palatine palatal process hypoplasia
Parent terms: is a decreased palatine bone horizontal plate size
